# G/T mismatch-specific thymine-DNA glycosylase activity

Organism: Homo sapiens
Source: Gene Ontology annotations
Aspect: molecular function
Evidence codes: IEA electronic annotation

Hydrolyzes mismatched double-stranded DNA and polynucleotides, releasing free thymine and leaving an apyrimidinic (AP) site.

Genes annotated directly (1):
- TDG (thymine DNA glycosylase): enables, IEA

Identifier: GO:0141016
Parent terms: is a pyrimidine-specific mismatch base pair DNA N-glycosylase activity
